Gene set: HP_ANTERIOR_BEAKING_OF_LUMBAR_VERTEBRAE
Species: Homo sapiens
Database: MSigDB 2026.2.Hs, Human Phenotype Ontology
Description: Anterior beaking of lumbar vertebrae. Anterior tongue-like protrusions of the vertebral bodies of the lumbar spine. [https://orcid.org/0000-0002-0736-9199]
Exact source: HP:0008430

Members (6):
AGA FUCA1 GALNS GLB1 GUSB SLC13A1
